Organism: Mus musculus
Source: Gene Ontology annotations
Aspect: cellular component
Evidence codes: IBA biological aspect of ancestor; IDA direct assay; IEA electronic annotation; ISO sequence orthology; ISS sequence or structural similarity

Genes annotated directly (12):
- Dnajb11 (DnaJ heat shock protein family (Hsp40) member B11): part of, ISO; IEA
- Dnajc10 (DnaJ heat shock protein family (Hsp40) member C10): part of, ISS; IEA; ISO
- Hsp90b1 (heat shock protein 90, beta (Grp94), member 1): part of, IDA PMID:12475965
- Hspa5 (heat shock protein family A (Hsp70) member 5): part of, IDA PMID:12475965; IBA; IEA; ISO
- Hyou1 (hypoxia up-regulated 1): part of, IDA PMID:12475965; IBA
- Mzb1 (marginal zone B and B1 cell-specific protein 1): part of, IDA PMID:19805157; IBA
- P4hb (prolyl 4-hydroxylase, beta polypeptide): part of, IDA PMID:12475965
- Pdia4 (protein disulfide isomerase associated 4): part of, IDA PMID:12475965
- Pdia6 (protein disulfide isomerase associated 6): part of, IDA PMID:12475965
- Ppib (peptidylprolyl isomerase B): part of, IDA PMID:12475965
- Sdf2l1 (stromal cell-derived factor 2-like 1): part of, IDA PMID:12475965
- Ugt1a1 (UDP glucuronosyltransferase 1 family, polypeptide A1): part of, IDA PMID:12475965

GO term: endoplasmic reticulum chaperone complex
A protein complex that is located in the endoplasmic reticulum and is composed of chaperone proteins, including BiP, GRP94; CaBP1, protein disulfide isomerase (PDI), ERdj3, cyclophilin B, ERp72, GRP170, UDP-glucosyltransferase, and SDF2-L1.
Identifier: GO:0034663
Synonyms: ER chaperone complex
Parent terms: is a endoplasmic reticulum protein-containing complex
